Organism: Homo sapiens
Source: miEAA, miRWalk GO mature

microRNAs (29):
- hsa-miR-1-3p
- hsa-miR-101-3p
- hsa-miR-106b-5p
- hsa-miR-1226-3p
- hsa-miR-1260b
- hsa-miR-128-3p
- hsa-miR-149-5p
- hsa-miR-155-5p
- hsa-miR-16-5p
- hsa-miR-17-5p
- hsa-miR-181a-5p
- hsa-miR-186-5p
- hsa-miR-193b-3p
- hsa-miR-197-3p
- hsa-miR-21-5p
- hsa-miR-24-3p
- hsa-miR-27a-3p
- hsa-miR-335-5p
- hsa-miR-34a-5p
- hsa-miR-34b-5p
- hsa-miR-34c-5p
- hsa-miR-421
- hsa-miR-423-5p
- hsa-miR-449a
- hsa-miR-484
- hsa-miR-629-5p
- hsa-miR-7-5p
- hsa-miR-765
- hsa-miR-766-3p

microRNA set: GO0006637 acyl coa metabolic process
